Organism: Homo sapiens
Source: Enrichr library ClinVar 2025
Set type: genes associated with a disease
Resource: https://www.ncbi.nlm.nih.gov/clinvar/

Genes (24):
- RPE65 (retinoid isomerohydrolase RPE65)
- RBP3 (retinol binding protein 3)
- ARHGEF18 (Rho/Rac guanine nucleotide exchange factor 18)
- NR2E3 (nuclear receptor subfamily 2 group E member 3)
- EYS (EGF-like photoreceptor maintenance factor)
- CERKL (CERK like autophagy regulator)
- CRB1 (crumbs cell polarity complex component 1)
- CNGB1 (cyclic nucleotide gated channel subunit beta 1)
- USH2A (usherin)
- TULP1 (TUB like protein 1)
- RLBP1 (retinaldehyde binding protein 1)
- ARL6 (ARF like GTPase 6)
- PROM1 (prominin 1)
- ABCA4 (ATP binding cassette subfamily A member 4)
- PCARE (photoreceptor cilium actin regulator)
- SPATA7 (spermatogenesis associated 7)
- BBS2 (Bardet-Biedl syndrome 2)
- IMPG2 (interphotoreceptor matrix proteoglycan 2)
- PDE6B (phosphodiesterase 6B)
- CFAP418 (cilia and flagella associated protein 418)
- FAM161A (FAM161 centrosomal protein A)
- RHOD (ras homolog family member D)
- MAPRE2 (microtubule associated protein RP/EB family member 2)
- MERTK (MER proto-oncogene, tyrosine kinase)

Gene set: AUTOSOMAL RECESSIVE RETINITIS PIGMENTOSA
